Gene set: Polydactyly preaxial type 4
Species: Homo sapiens
Database: Enrichr library Rare Diseases AutoRIF Gene Lists
Set type: genes associated with a disease
Resource: https://amp.pharm.mssm.edu/geneshot/

Genes (26):
- TRPM2 (transient receptor potential cation channel subfamily M member 2)
- GLI2 (GLI family zinc finger 2)
- PTCH1 (patched 1)
- BMP2 (bone morphogenetic protein 2)
- GLI3 (GLI family zinc finger 3)
- GLI1 (GLI family zinc finger 1)
- CPLANE1 (ciliogenesis and planar polarity effector complex subunit 1)
- FGF8 (fibroblast growth factor 8)
- ACD (ACD shelterin complex subunit and telomerase recruitment factor)
- MKS1 (MKS transition zone complex subunit 1)
- SMO (smoothened, frizzled class receptor)
- HOXD13 (homeobox D13)
- PRRX1 (paired related homeobox 1)
- IFT38 (intraflagellar transport 38)
- SAG (S-antigen visual arrestin)
- HOXB8 (homeobox B8)
- SHH (sonic hedgehog signaling molecule)
- PPT1 (palmitoyl-protein thioesterase 1)
- LMBR1 (limb development membrane protein 1)
- ALX4 (ALX homeobox 4)
- FGF4 (fibroblast growth factor 4)
- NODAL (nodal growth differentiation factor)
- BMP4 (bone morphogenetic protein 4)
- MAL (mal, T cell differentiation protein (MAL blood group))
- STAR (steroidogenic acute regulatory protein)
- VSX2 (visual system homeobox 2)
